Organism: Mus musculus
Source: Mouse Genome Informatics, Mammalian Phenotype annotations of single-gene genotypes

Genes whose perturbation gives this phenotype (19):
- Akr1b7 (aldo-keto reductase family 1, member B7): Akr1b7<tm1.1Anm>/Akr1b7<tm1.1Anm> PMID:22851578
- Akt1 (Akt serine/threonine kinase 1): Akt1<tm2.1Mbb>/Akt1<tm2.1Mbb> PMID:22037765
- Lmna (lamin A): Lmna<tm1.1Otin>/Lmna<tm1.1Otin> PMID:22030750
- Dok1 (docking protein 1): Dok1<tm1Yyam>/Dok1<tm1Yyam> PMID:18204460
- Crebbp (CREB binding protein): Crebbp<Gt(U-San)112Imeg>/Crebbp<+> PMID:11818964
- Brd2 (bromodomain containing 2): Brd2<Gt(RRT234)Byg>/Brd2<+> PMID:19883376
- Cdh13 (cadherin 13): Cdh13<tm1Brns>/Cdh13<tm1Brns> PMID:18316604
- Mark3 (MAP/microtubule affinity regulating kinase 3): Mark3<tm1Hpw>/Mark3<tm1Hpw> PMID:20733003
- Arv1 (ARV1 homolog, fatty acid homeostasis modulator): Arv1<tm1.2Radr>/Arv1<tm1.2Radr> PMID:26479315; Arv1<tm1.2Geno>/Arv1<tm1.2Geno> PMID:29491146
- Adipor2 (adiponectin receptor 2): Adipor2<tm1Dgen>/Adipor2<tm1Dgen> PMID:17327425; Adipor2<tm2Dgen>/Adipor2<tm2Dgen> PMID:17068142
- Lrp6 (low density lipoprotein receptor-related protein 6): Lrp6<Gt(LST067)Byg>/Lrp6<+> PMID:22232553
- Adipoq (adiponectin, C1Q and collagen domain containing): Adipoq<tm1Ish>/Adipoq<tm1Ish> PMID:23684624
- Zeb1 (zinc finger E-box binding homeobox 1): Zeb1<Tw>/Zeb1<+> PMID:21980308; Zeb1<tm1.1Ajg>/Zeb1<tm2.1Ajg> PMID:21980308
- Ghr (growth hormone receptor): Ghr<tm1Jjk>/Ghr<tm1Jjk> PMID:15231300
- Pde3b (phosphodiesterase 3B, cGMP-inhibited): Pde3b<tm1Yhc>/Pde3b<tm1Yhc> PMID:17143332
- Bbs12 (Bardet-Biedl syndrome 12): Bbs12<tm1.1Vmar>/Bbs12<tm1.1Vmar> PMID:22958920
- Ccdc92 (coiled-coil domain containing 92): Ccdc92<tm1a(KOMP)Mbp>/Ccdc92<tm1a(KOMP)Mbp> PMID:36594018
- Cideb (cell death-inducing DNA fragmentation factor, alpha subunit-like effector B): Cideb<tm1Pli>/Cideb<tm1Pli> PMID:17646209
- Pparg (peroxisome proliferator activated receptor gamma): Pparg<tm1Laz>/Pparg<tm1Laz> PMID:14536066

Phenotype: increased circulating adiponectin level
greater than the normal concentration in the blood of a protein hormone that regulates glucose homeostasis and metabolism of lipids; it is normally produced by adipose tissue
Identifier: MP:0030969
Synonyms: elevated circulating adiponectin level; hyperadiponectinaemia; hyperadiponectinemia
Parent terms: is a increased adiponectin level; is a abnormal circulating adiponectin level
